Organism: Mus musculus
Source: miEAA, GO Annotations indirect mature

microRNAs (5):
- mmu-miR-9-5p
- mmu-miR-871-5p
- mmu-miR-149-5p
- mmu-miR-5113
- mmu-miR-703

microRNA set: sequestering of zinc ion (GO:0032119)
